# MIP

Organism: Homo sapiens
Source: miEAA, NPInter mature

microRNAs (3):
- hsa-miR-140-3p
- hsa-miR-495-3p
- hsa-miR-5688
